TNFR1-induced NFkappaB Signaling Pathway R-HSA-5357956
Homo sapiens, Enrichr library Reactome 2022

Set type: genes taking part in a curated pathway
Resource: https://reactome.org/download-data

Genes (26):
XIAP CHUK TAB2 TNF IKBKB RIPK1 TNFAIP3 USP25 SHARPIN MAP3K7 USP4 BIRC3 TRADD TNFRSF1A USP2 CYLD TRAF1 TAB1 OTUD7B TANK BIRC2 RBCK1 RNF31 RACK1 TAB3
IKBKG
